Transcription factor: CEBPG (CCAAT enhancer binding protein gamma)
Species: Homo sapiens
Database: ChEA3 tissue library, ovary
Content: genes co-expressed with the factor in samples of this tissue

Co-expressed genes (300):
ASNS, TRIB3, XPOT, PSAT1, HSPA9, GFPT1, CCPG1, NFE2L2, LSM14A, SP8, MTND4P9, GRPEL2, UBA2, USP44, INHBE, YARS1, EPRS1, ANKRD27, LRRC8D, CRKL, GARS1, RP11-495P10.9, SLC38A1, SLC7A11, ASNSP1,
NUDT4, ALDH1A1, RP11-443P15.2, IDH1, ZNF146, PIERCE2, METTL4, AL109927.1, AKR1C2, SESN2, SLC7A1, CCL26, ISX, KIR2DS1, TSEN15, RHPN2, KIR2DL5A, VN1R48P, CLCA1, ZBED3, PI4KA, MAGEA2, MTHFD2, SLC25A36, KCTD15,
GCLM, SPINK1, PDCD5, IFRD1, TCEA1, HSPA8P13, IL4, SEL1L3, BTF3L4P2, ATP6V1G1P7, CANX, MEGF9, TXNRD1, TFF1, ZNF664, SNAP29, INTS14, SNTB1, IARS1, MTX3, RIMOC1, SLC22A15, PPP3R1, ATF4, RSL24D1P6,
LARS1, YTHDF2, RAB10, TAF9P3, RP11-114F3.5, ISCA1P4, LAMP3, HIGD1AP11, RP11-643A5.1, PGD, TFF2, ST6GALNAC1, DEFA9P, SEC61A1, S100P, ISY1-RAB43, RTN3, FCF1P2, FAF1, AC006449.1, AC006449.2, MTRR, PDIK1L, UBTD2, DSCR4,
HSPA13, SQSTM1, SLC7A2, TARS1, COX6B1, PRSS2, ZNF227, UQCRFS1, EIF2S2, AARS1, ZNF845, MYO18B, POU2AF2, RGS9BP, HYOU1, DESI2, ERICH2, TMEM268, MIA2, RP4-713B5.2, RAVER2, EIF4G2, TSPAN8, TXNDC12, ANXA10,
FAM107B, CTD-3199J23.6, CTD-2313N18.7, BOD1, ACTR2, PDIA3, KLHL5, DEFA8P, GTF2IP23, TFCP2L1, MAPK6, ZNF74, FBXO28, SLC3A2, ME1, AC016717.1, HAX1, ACSL3, CEBPA, SEL1L, RMP64, PLAGL2, RETREG1, IMMT, NAP1L1,
ZNF222, UBAP1, KLF5, GAS2L1P1, SPPL3, GSR, COX4I1P2, CGGBP1, TP53INP1, SLC13A2, WDR26, USP1, CLGN, GOT1, UBE2K, PPP2CA, HERPUD1, CPA2, CFAP97, SRXN1, LBR, RMC1, THAP10, PTGR1, TFG,
AL022345.7, CHAC1, MID1IP1, LTAP1, COX6CP13, RP11-295D4.7, RPL39P36, TMSB4XP1, RP11-369J21.13, NT5C2, RP11-361F15.5, STAMBP, WDR88, GOLPH3, NFIL3, PAIP1, GPATCH1, NFE2L1, ZNF137P, PHGDH, AP000580.1, PCBP2, CTD-3018O17.5, AJUBA, GPI,
PPP6C, SLC38A2, NARS1, NFIB, AP3M1, SCYL2, WDR82, RP5-1155K23.4, SERPIND1, IRF2BP2, RSL24D1, TOMM70, CTCF, RP11-420C9.1, CEP20, ORMDL1, USP39, NAA50, RPL23P2, EIF3J, TBCE, DDI2, LRPPRC, YES1, ATP2A2,
RAI14, ENPP7P3, SHMT2, RP11-777F6.3, MAGEA12, CLINT1, GNA13, RBM27, APOL5, KPNA1, SLC25A46, PPP4R3A, SLC35D2, ZC3H7A, UBE2D2, RAB14, EPB41, DUTP6, PSPH, GOLGA5, INTS7, NRDC, BNIP3P11, CDC23, CCNE1,
MACROH2A1, PPP2R5A, SH3BGRL2, PPP2R2A, RP5-850E9.3, GPBP1L1, PIP5K1A, TPD52, ENOPH1, DIMT1, CERS2, ADAR, COPZ1, RP11-23J9.6, JMY, SEPTIN14P4, PREPL, RRAGC, AFG3L2, COLGALT2, AP003419.11, POFUT1, TMBIM6, GART, CREG1,
RNF10, RPL23AP47, COIL, ATP11B, HMG20A, RP11-562I5.2, USP14, RALA, VDAC2, TMSB4XP8, RP11-569G9.7, RP11-408P14.1, FGF21, TP53BP2, MEMO1P1, AC073415.2, RP5-935K16.2, RP11-146B14.1, PIGY, RAD21, PSMC1P5, MRPS35, NUCKS1, HDGF, AL355480.3
